Organism: Homo sapiens
Source: Harmonizome dataset GO Biological Process Annotations 2015
Set type: biological process

Genes (13):
- ABCA1 (ATP binding cassette subfamily A member 1)
- ABCG1 (ATP binding cassette subfamily G member 1)
- APOB (apolipoprotein B)
- CD36 (CD36 molecule (CD36 blood group))
- EHD1 (EH domain containing 1)
- LPL (lipoprotein lipase)
- MSR1 (macrophage scavenger receptor 1)
- NR1H2 (nuclear receptor subfamily 1 group H member 2)
- NR1H3 (nuclear receptor subfamily 1 group H member 3)
- PPARA (peroxisome proliferator activated receptor alpha)
- PPARG (peroxisome proliferator activated receptor gamma)
- SCARB1 (scavenger receptor class B member 1)
- SREBF2 (sterol regulatory element binding transcription factor 2)

Set: regulation of cholesterol storage
Any process that modulates the rate or extent of cholesterol storage. Cholesterol storage is the accumulation and maintenance in cells or tissues of cholesterol, cholest-5-en-3 beta-ol, the principal sterol of vertebrates and the precursor of many steroids, including bile acids and steroid hormones. (Gene Ontology, GO_0010885)
Link: http://amigo.geneontology.org/amigo/term/GO:0010885
